HIST1H1C
Homo sapiens, Harmonizome dataset NURSA Protein-Protein Interactions

histone cluster 1, H1c. Histones are basic nuclear proteins responsible for nucleosome structure of the chromosomal fiber in eukaryotes. Two molecules of each of the four core histones (H2A, H2B, H3, and H4) form an octamer, around which approximately 146 bp of DNA is wrapped in repeating units, called nucleosomes. The linker histone, H1, interacts with linker DNA between nucleosomes and functions in the compaction of chromatin into higher order structures. This gene is intronless and encodes a member of the histone H1 family. Transcripts from this gene lack polyA tails but instead contain a palindromic termination element. This gene is found in the large histone gene cluster on chromosome 6. [provided by RefSeq, Jul 2008] (NCBI Entrez Gene Database, 3006)

Link: http://www.ncbi.nlm.nih.gov/gene/3006
Set type: interacting protein
Association: protein-protein associations by co-occurrence of proteins in complexes recovered using IP-MS
Measurement: protein complex by immuno-precipitation followed by mass spectrometry

Genes (6):
- H1-6 (H1.6 linker histone, cluster member)
- GNL3 (G protein nucleolar 3)
- PGAM5 (PGAM family member 5, mitochondrial serine/threonine protein phosphatase)
- ZFP91 (ZFP91 zinc finger protein, atypical E3 ubiquitin ligase)
- SRPK1 (SRSF protein kinase 1)
- CEP131 (centrosomal protein 131)
